Organism: Homo sapiens
Source: miEAA, miRPathDB GO Biological process mature

microRNAs (8):
hsa-miR-10a-5p, hsa-miR-130b-3p, hsa-miR-155-5p, hsa-miR-19a-3p, hsa-miR-223-3p, hsa-miR-451a, hsa-miR-5007-3p, hsa-miR-9-5p

microRNA set: dendrite morphogenesis
